Transcription factor: ZNF507 (zinc finger protein 507)
Species: Homo sapiens
Database: ChEA3 tissue library, muscle
Content: genes co-expressed with the factor in samples of this tissue

Co-expressed genes (300):
NHLRC2 NAA25 MED13 UBN2 ICE1 SETD2 BRD10 CEP350 ASH1L RALGAPA1 ELK4 PCM1 AKAP9 GPATCH2L LNPEP HOOK3 WDR7 RICTOR KMT2C ZNF782 ZNF407 USP34 ATG2B BRWD1 MYO9A
APC INO80D RC3H1 DYRK1A KANSL1L DMD ZNF510 RIF1 VPS13C ROCK2 ATAD2B N4BP2L2 DICER1 TUT4 ZNF780B VPS13A SMAD4 SENP6 CHD9 HELZ NR2C2 USF3 YTHDC2 RFX7 SNX13
HECTD1 ALMS1 MDN1 NCOR1 ZNF33A BAZ2B RP11-213G2.3 SCAF8 SP4 BLTP1 USP47 ATF7IP PHC3 ELF2 GIGYF2 MTPAP ZNF644 ZBTB20 ZNF594 DDI2 USP24 NCOA2 BPTF HIPK3 MED13L
VPS13D LCOR MDM4 KAT6A PIAS2 BIRC6 PHIP GCFC2 UBE3A MARCHF6 RAB11FIP1P1 TRIP12 MGA CLOCK LATS1 CRYBG3 ZNF721 CEP85L CLASP1 ZNF236 TET2 ZNF398 SPG11 ZNF573 GOLGA4
ANKAR ZBTB37 ANKRD12 UBR2 MKLN1 PPP1R9A TDRD3 ZNF776 MAP3K2 PTPN4 ATE1 AKAP6 BDP1 ARHGEF12 FAM135A EPC1 TOGARAM1 PPP6R3 DOP1A GAPVD1 MTR BRAF ICE2 NIPBL TAS2R30
DMXL1 MRTFB SPPL2A ZC3H6 CACUL1 SCAF11 PCNX1 RB1CC1 KLHL24 TTC21B NFIA ANKRD17 RORA ERCC6L2 KANSL1 ABCA5 CPLANE1 VCPIP1 ZNF248 PSME4 KIF1B CLIP1 BMP2KL IKZF2 TCP11L2
PRKAA2 ASXL2 FOXJ3 HERC1 RBSN LIFR TTN PPM1L MBNL1 FGD4 PYGO1 NEB WAPL DPH6 ZFX ARFGEF1 VEZT UBR5 BICRAL PDE4D SSH2 RSBN1L RTTN PLEKHM3 PCDHGB8P
CAMSAP2 MIGA1 RNF169 AFF1 TNKS2 XRN1 ZBED6 LARP4 SOX6 OTUD4 ADAM20 FBXW7 ARID1B UBR1 SPAG9 HYCC2 ZC3H12C BMPR1A XIAP ZNF91 ZNF652 SECISBP2 CH17-472G23.4 LRP6 AHCTF1
USP31 ZBTB44 FANCM QKI CTD-2540L5.9 TMEM14EP DENND4A TTBK2 KRIT1 ATP8A2P2 FANCC DHX36 SMG1P5 ZNF587B NAA16 KIAA0232 KDM7A REV1 JAK2 TSPYL6 AC003989.4 FBXO30 MLH3 GREB1L WDR33
USP15 ANKHD1 QSER1 CLASP2 SMG1 TAF1 MKRN5P ATOSA PCF11 USP37 PTPRQ CDKAL1 ZNF17 BEST3 NCOA1 HIPK1 PIKFYVE RANBP2 TULP4 MLANA CENPC MBD5 PEX1 ZNF808 ATXN7
FNIP1 RMND5A RBM12B LRRC37A2 EPC2 HECTD4 ARIH1 ARID2 SPATA31G1 LRIG2 DDX6 ERBIN RP11-274B21.1 ZNF844 CMYA5 ZNF264 RALGAPA2 KCNRG CARF UBR3 RP11-1023L17.1 AGO3 MORC3 B3GALNT2 PCDHGB9P
AC013461.1 PURA SETBP1 NEK4 ZNF148 TATDN2P3 NRIP1 ZNF44 PHF3 TNRC6B ABCC9 RAPGEF6 RP11-9J18.1 TNKS MSL2 SYNE2 ZNF283 CPEB4 FSD1L CCDC66 BCLAF3 MAPKAPK5 ZNF280D HIVEP2 RAB21
